Curated Gene Ontology annotations of one organism
Evidence codes: EXP inferred from experiment; IDA direct assay

galactose binding (molecular function, GO:0005534)
- A0A0P0E482 (Galactose-binding lectin): enables, IDA PMID:28546025

extracellular region (cellular component, GO:0005576)
- P86859 (Mytilin-3): located in, EXP PMID:21643827
- P86858 (Mytilin-2): located in, EXP PMID:21643827
- P86860 (Shell matrix protein): located in, EXP PMID:21643827
- P86861 (Fibronectin type III domain-containing protein): located in, EXP PMID:21643827
- P86857 (Alanine and glycine-rich protein): located in, EXP PMID:21643827
- P86856 (Nacrein-like protein): located in, EXP PMID:21643827

Organism: Mytilus californianus
